METHOXYFLURANE
Homo sapiens, Harmonizome dataset DGIdb Drug Targets 2026

Link: https://dgidb.org/results?searchType=drug&searchTerms=METHOXYFLURANE
Set type: drug
Association: protein-drug associations by data aggregation and curation
Measurement: association by data aggregation

Genes (21):
- RYR1 (ryanodine receptor 1)
- ATP5F1D (ATP synthase F1 subunit delta)
- CACNA1S (calcium voltage-gated channel subunit alpha1 S)
- GLRB (glycine receptor beta)
- GLRA1 (glycine receptor alpha 1)
- GABRA1 (gamma-aminobutyric acid type A receptor subunit alpha1)
- GABRQ (gamma-aminobutyric acid type A receptor subunit theta)
- GABRE (gamma-aminobutyric acid type A receptor subunit epsilon)
- GABRG1 (gamma-aminobutyric acid type A receptor subunit gamma1)
- GABRD (gamma-aminobutyric acid type A receptor subunit delta)
- GABRB3 (gamma-aminobutyric acid type A receptor subunit beta3)
- GABRB1 (gamma-aminobutyric acid type A receptor subunit beta1)
- GABRG2 (gamma-aminobutyric acid type A receptor subunit gamma2)
- GABRP (gamma-aminobutyric acid type A receptor subunit pi)
- GABRB2 (gamma-aminobutyric acid type A receptor subunit beta2)
- GABRG3 (gamma-aminobutyric acid type A receptor subunit gamma3)
- GABRA4 (gamma-aminobutyric acid type A receptor subunit alpha4)
- GABRA6 (gamma-aminobutyric acid type A receptor subunit alpha6)
- GABRA3 (gamma-aminobutyric acid type A receptor subunit alpha3)
- GABRA2 (gamma-aminobutyric acid type A receptor subunit alpha2)
- GABRA5 (gamma-aminobutyric acid type A receptor subunit alpha5)
